Transcription factor: RARG (retinoic acid receptor gamma)
Species: Homo sapiens
Database: ChEA3 tissue library, liver
Content: genes co-expressed with the factor in samples of this tissue

Co-expressed genes (300):
PKM KCNN4 CDR2L PLCD3 RIN1 FAM81A BZW2 ELF4 HOXC11 MBOAT7 PFKM GJB5 IQSEC2 FTSJ1 CHD3 SLC35E4 DYNC2I2 HOXC13 PKP3 MSLN SLC9A1 ZNF488 MYO10 HOXC5 TNNT1
HOXC10 MSLNL SOX15 CREG2 LLNLR-271C9.1 EPN3 HMG20B TRIM16 SLCO4A1 NETO2 GIPC1 PIERCE2 PXN HDAC1 YWHAQ HPDL SH3GL2 HOXC6 S100A6 S100A11 HPCA SERPINB5 PLP2 RNF223 DNAAF3
KCTD1 PPP2R1A TMEM54 IMPDH1 PIAS3 STXBP1 KIAA1549 ANXA2 HNRNPA1P33 MPP2 RTL6 PPP1R13L ADCY3 HOXC9 TRERF1 SERTAD4 CD55 GDPD3 ZBTB4 CACNB3 LGALS3 ALPG ANXA1 TOR4A CUX1
TPBG CYB561 DGKA GPR156 RAP1GAP2 SULT2B1 LDOC1 TMPRSS3 HCN2 PRAF2 NCOR2 SYDE1 RNF145 DLX4 MGAT5B SHISAL1 PDLIM7 UPK3B UBE2S GJB3 AACS A4GALT PDCD6 SFXN3 CAPG
FOXE1 CALHM3 PORCN IGFL1P1 TINCR REEP4 FOXL2 LRFN4 ZNF860 RBMS2 PIGS PRICKLE3 KRT19 PHETA2 PSORS1C1 FZD2 ANKRD13B FHL2 NUP62 FKBP9 NIBAN2 GPI KLF5 RHOV BCAR3
SLC7A5 SLC75A1 CDC20 SLC52A2 AP1S1 P3H4 SLC16A5 ALDOAP1 TKT LDAF1 PGAM1 PWWP2B MAML1 CIZ1 CDC20P1 GLB1L2 LGALS3BP LYPD3 CFL1 CDK16 ARTN RP11-810P12.1 LDHB STYK1 ALPP
FXYD3 RPUSD1 TRIP13 GALNT6 LIMA1 MYO1E TUBB4B FBXO41 ID3 CDKN2B CTC-360J11.4 CAMKK1 SERTAD3 TRPM4 PLEKHG4 GYS1 ZNF321P FOXM1 NECTIN4 RRAS B3GNT9 TRIP10 ANKRD22 SLC61A1 EIF5A
MCU SLC38A1 GTF2IRD1 ZDHHC3 PBX4 SLC17A7 EEF1A2 UNC93B1 NCS1 FLYWCH2 PHLDA3 ABCB9 ITGB1BP1 CKMT1A PPDPF PRKCG CANT1 NIPAL3 KRT80 FBXL16 ARHGAP39 RNF212 SLC6A14 SLC1A5 SNX12
UNC93B2 MCIDAS LMNA MAP7D1 CUEDC1 RPL8 DDA1 RP11-989E6.13 TFAP2C RTL8B KRT9 SPINT2 HOXB13 PLPP2 BEGAIN RPS2P55 TLCD3A PIK3C2B CKMT1B TFF3 RPL18 HOXB6 MARVELD1 BAG1 PTGES2
SRMS BASP1 LRRC56 CT83 TEX36 MEIS3 GRIN2D RP11-385D13.1 AP2S1 AP1M2 OBSCN-AS1 GNG13 SPDL1 BCOR ELK1 CEP55 LRP8 RPS11P5 SLC25A24 XXYLT1 ASF1B MPP3 LPCAT4 KRT8P12 MARCKSL1
LIMK1 CACNB1 PRMT1 RAB36 PIMREG RHNO1 PLCB3 SPATS2 RHBDL2 CCT5 CDC25B IL20RA GPRIN1 RPS2P5 AC090505.5 VPS37B CITED1 ASB6 PPIA EIF1P4 TSEN34 PTGES AKR1B1 CYP2S1 RAN
TRIM29 GPR173 MSX2 HAGHL DLX3 FNDC10 MED10 TPI1P2 PFN1 RNF182 KRT7 CORO6 UNC93B5 CH507-42P11.2 MMP28 RUSC1 HOMER3 HR RPS6KA4 TMEM184B ABL1 EPHX4 TRABD2A RP11-169K16.8 HENMT1
